STK24 (Homo sapiens): relations recorded in curated interaction databases

STK24 interacts with ACTR1A (BioGRID) [PMID 35831314]; AHR (BioGRID) [PMID 33961781]; AHSA1 (IntAct) [PMID 17353931]; ALDH7A1 (BioGRID) [PMID 22863883]; ANKRD49 (BioGRID) [PMID 33961781]; APOD (IntAct/BioGRID) [PMID 17353931]; ARHGAP44 (BioGRID) [PMID 33961781]; ASNS (BioGRID) [PMID 22863883]; ATG16L1 (BioGRID) [PMID 37689310]; ATP5MF (IntAct/BioGRID) [PMID 32707033]; ATP5PB (BioGRID) [PMID 33961781]; ATP6V1C2 (IntAct/BioGRID) [PMID 26186194, 28514442, 33961781]; BBS1 (BioGRID) [PMID 33961781]; C4orf19 (IntAct/BioGRID) [PMID 26186194, 28514442, 33961781]; CAB39 (IntAct/BioGRID) [PMID 32296183]; CCR1 (BioGRID) [PMID 33961781]; CCT2 (IntAct/BioGRID) [PMID 18782753]; CCT3 (IntAct/BioGRID) [PMID 18782753]; CCT4 (IntAct/BioGRID) [PMID 18782753]; CCT5 (IntAct/BioGRID) [PMID 18782753]; CCT6A (IntAct/BioGRID) [PMID 18782753]; CCT7 (IntAct/BioGRID) [PMID 18782753]; CCT8 (IntAct/BioGRID) [PMID 18782753]; CDC5L (IntAct/BioGRID) [PMID 20467437]; CDH1 (BioGRID) [PMID 25468996].
STK24 interacts with CEP135 (BioGRID) [PMID 22939629]; CEP19 (IntAct/BioGRID) [PMID 26638075]; CES2 (BioGRID) [PMID 33961781]; CFTR (IntAct) [PMID 26618866]; CHD4 (BioGRID) [PMID 35831314]; CLEC16A (BioGRID) [PMID 36538041]; COG5 (BioGRID) [PMID 26344197]; CPVL (IntAct/BioGRID) [PMID 32707033]; CTTNBP2 (IntAct/BioGRID) [PMID 18782753, 23455922, 32707033]; CTTNBP2NL (IntAct/BioGRID) [PMID 18782753, 23455922, 32707033]; DCTN1 (BioGRID) [PMID 35831314]; DDX23 (BioGRID) [PMID 35831314]; DDX5 (IntAct/BioGRID) [PMID 17353931]; DOK4 (BioGRID) [PMID 33961781]; DSP (IntAct/BioGRID) [PMID 17353931]; DYNLL1 (IntAct/BioGRID) [PMID 23455922, 32707033]; EIF5 (BioGRID) [PMID 22863883]; ELAVL1 (BioGRID) [PMID 19322201]; ERBB2 (IntAct/BioGRID) [PMID 25640309]; EWSR1 (IntAct) [PMID 17353931]; FABP5 (BioGRID) [PMID 17353931]; FDXR (BioGRID) [PMID 36736316]; FGFR1OP2 (IntAct/BioGRID) [PMID 18782753, 23455922, 26496610, 32707033]; G3BP2 (IntAct/BioGRID) [PMID 17353931]; GANAB (BioGRID) [PMID 35831314].
STK24 interacts with GEMIN7 (IntAct/BioGRID) [PMID 32707033]; GOLGA2 (BioGRID) [PMID 34079125]; HDAC1 (BioGRID) [PMID 35831314]; HDAC6 (BioGRID) [PMID 35676659]; HNF4A (BIND) [PMID 14988562]; HNRNPA3 (IntAct/BioGRID) [PMID 17353931]; HNRNPH3 (IntAct/BioGRID) [PMID 17353931]; HNRNPU (BioGRID) [PMID 35831314]; HSCB (IntAct/BioGRID) [PMID 28380382]; HSPA8 (BioGRID) [PMID 35831314]; ISOC1 (BioGRID) [PMID 22863883]; JPH3 (IntAct/BioGRID) [PMID 17353931]; KIF23 (BioGRID) [PMID 31586073]; KPNA2 (BioGRID) [PMID 35831314]; LRPPRC (IntAct/BioGRID) [PMID 26496610]; LRRK2 (BioGRID) [PMID 20949042]; LUC7L2 (BioGRID) [PMID 33961781]; MAD1L1 (BioGRID) [PMID 26344197]; MAGIX (IntAct/BioGRID) [PMID 26186194, 28514442, 33961781]; MAP4K4 (IntAct/BioGRID) [PMID 32640226, 32707033]; MAPT (IntAct) [PMID 26269332]; MAT2B (BioGRID) [PMID 22863883]; MATR3 (IntAct/BioGRID) [PMID 17353931, 35831314]; MCC (IntAct/BioGRID) [PMID 17353931]; MCM6 (BioGRID) [PMID 35831314].
STK24 interacts with MCM7 (BioGRID) [PMID 35831314]; MED17 (BioGRID) [PMID 33961781]; MOB4 (IntAct/BioGRID) [PMID 17353931, 18782753, 23455922, 32707033]; MRPL49 (IntAct/BioGRID) [PMID 32707033]; MSN (BioGRID) [PMID 22863883]; NCAPD2 (BioGRID) [PMID 35831314]; NEDD4 (BioGRID) [PMID 19953087]; NEK4 (IntAct/BioGRID) [PMID 25798074]; NRF1 (BioGRID) [PMID 35831314]; OGT (BioGRID) [PMID 32994395]; OSGEP (BioGRID) [PMID 33961781]; PCNA (IntAct) [PMID 26030842]; PDCD10 (IntAct/DIP/BioGRID) [PMID 16189514, 17353931, 17657516, 18782753, 21516116, 22863883 and 11 more]; PDCD6IP (IntAct/BioGRID) [PMID 17353931]; PDIA4 (BioGRID) [PMID 22863883]; PI4KB (BioGRID) [PMID 35831314]; PIK3C2A (BioGRID) [PMID 35271311]; PLEKHA4 (BioGRID) [PMID 31091453]; PPP1CA (BioGRID) [PMID 22863883]; PPP2CA (IntAct/BioGRID) [PMID 18782753, 23455922, 26496610, 32707033]; PPP2CB (IntAct/BioGRID) [PMID 17353931, 23455922, 26496610, 32707033, 35831314]; PPP2R1A (IntAct/BioGRID) [PMID 17353931, 18782753, 23455922, 32707033]; PPP2R1B (IntAct/BioGRID) [PMID 18782753, 23455922, 32707033]; PPP4C (BioGRID) [PMID 35831314]; PPP4R2 (BioGRID) [PMID 35831314].
STK24 interacts with PPP4R3B (BioGRID) [PMID 35831314]; PRCP (BioGRID) [PMID 22863883]; PRKAR2A (BioGRID) [PMID 35831314]; PRKCI (BioGRID) [PMID 35831314]; PRKCZ (IntAct/BioGRID) [PMID 32707033]; PRKRIP1 (BioGRID) [PMID 35831314]; PROSER2 (IntAct/BioGRID) [PMID 23455922, 28514442, 33961781]; PRSS2 (IntAct) [PMID 17353931]; PSMA5 (IntAct/BioGRID) [PMID 32707033]; PSMB4 (IntAct/BioGRID) [PMID 32707033]; PSMD13 (IntAct/BioGRID) [PMID 32707033]; PSMD6 (IntAct/BioGRID) [PMID 32707033]; PSMD7 (IntAct/BioGRID) [PMID 32707033]; PTGES2 (BioGRID) [PMID 33961781]; RAB11A (BioGRID) [PMID 37232246]; RAB1B (IntAct) [PMID 32227113]; RAB8A (IntAct) [PMID 32017888, 32227113]; RBM4B (BioGRID) [PMID 36736316]; RICTOR (BioGRID) [PMID 35973513]; RIPOR1 (BioGRID) [PMID 33961781]; RPL12 (BioGRID) [PMID 22939629]; S100A6 (BioGRID) [PMID 33961781]; S100P (BioGRID) [PMID 33961781]; SCPEP1 (BioGRID) [PMID 22863883]; SIKE1 (IntAct/BioGRID) [PMID 18782753, 23455922, 26496610, 32707033].
STK24 interacts with SLMAP (IntAct/BioGRID) [PMID 17353931, 18782753, 23455922, 24366813, 32707033, 35271311]; SMAD4 (BioGRID) [PMID 33961781]; SMPD2 (IntAct/BioGRID) [PMID 32707033]; SREK1 (BioGRID) [PMID 35831314]; STK11 (IntAct/BioGRID) [PMID 25640309]; STK25 (IntAct/BioGRID) [PMID 17353931, 18782753, 23455922, 26186194, 28514442, 32707033 and 2 more]; STK26 (IntAct/BioGRID) [PMID 18782753, 23455922, 32707033, 35271311]; STRIP1 (IntAct/DIP/BioGRID) [PMID 17353931, 18782753, 25531779, 32707033, 35271311]; STRIP2 (IntAct/DIP/BioGRID) [PMID 18782753, 23455922, 25531779, 32707033]; STRN (IntAct/BioGRID) [PMID 17353931, 18782753, 23455922, 24255178, 26496610, 32707033 and 2 more]; STRN3 (IntAct/BioGRID) [PMID 17353931, 18782753, 23455922, 24255178, 24366813, 26496610 and 3 more]; STRN4 (IntAct/BioGRID) [PMID 17353931, 18782753, 23455922, 32707033, 35271311]; SUB1 (BioGRID) [PMID 35831314]; SYNCRIP (IntAct/BioGRID) [PMID 17353931]; TAOK2 (IntAct/BioGRID) [PMID 32707033]; TBC1D9 (BioGRID) [PMID 33961781]; TBCB (BioGRID) [PMID 22863883]; TCP1 (IntAct/BioGRID) [PMID 18782753]; TERF2IP (BioGRID) [PMID 35831314]; TJP1 (BioGRID) [PMID 35831314]; TJP2 (BioGRID) [PMID 35831314]; TLK2 (BioGRID) [PMID 26344197]; TNFAIP3 (BioGRID) [PMID 31471107]; TRAF3IP3 (IntAct/BioGRID) [PMID 18782753]; TRIM25 (BioGRID) [PMID 29117863].
STK24 interacts with TRIM67 (BioGRID) [PMID 36215168]; TRMT6 (BioGRID) [PMID 26344197]; TUBB (BioGRID) [PMID 22863883]; VAV2 (IntAct/BioGRID) [PMID 18654987]; VCL (BioGRID) [PMID 22863883]; VPS50 (BioGRID) [PMID 35831314]; WIF1 (BioGRID) [PMID 33961781]; WRAP53 (IntAct/BioGRID) [PMID 26496610]; XPO1 (BioGRID) [PMID 22863883]; ZBTB2 (BioGRID) [PMID 33961781]; ZBTB24 (BioGRID) [PMID 17353931]; ZIM2 (BioGRID) [PMID 33961781]; ZNF444 (BioGRID) [PMID 33961781]; ZNF569 (BioGRID) [PMID 35271311].